Organism: Homo sapiens
Source: GenCC gene-disease validity submissions

Genes (1):
- SERPINB8 (serpin family B member 8): limited (autosomal dominant, Ambry Genetics); strong (autosomal recessive, Genomics England PanelApp); limited (unknown, Labcorp Genetics (formerly Invitae)) PMID:27476651; strong (autosomal recessive, PanelApp Australia) PMID:27476651; 1 more

Disease: peeling skin syndrome 5
Identifier: MONDO:0014923
